GO term: sulfate assimilation
Species: Drosophila melanogaster
Database: Gene Ontology annotations
Description: The pathways by which inorganic sulfate is processed and incorporated into sulfated compounds.
Identifier: GO:0000103
Synonyms: sulphate assimilation
Parent terms: is a sulfur compound metabolic process
Aspect: biological process
Evidence codes: IBA biological aspect of ancestor; IEA electronic annotation

Genes annotated directly (1):
- Papss (PAPS synthetase): involved in, IEA; IBA
